# ATP biosynthetic process

Organism: Macaca mulatta
Source: Gene Ontology annotations
Aspect: biological process
Evidence codes: IBA biological aspect of ancestor; IEA electronic annotation; ISS sequence or structural similarity

The chemical reactions and pathways resulting in the formation of ATP, adenosine 5'-triphosphate, a universally important coenzyme and enzyme regulator.

Genes annotated directly (2):
- NUDT2 (nudix hydrolase 2): involved in, IBA
- TGFB1 (transforming growth factor beta 1): involved in, IEA; ISS

Genes annotated directly: involved in, IEA (4):
- ALDOA (aldolase, fructose-bisphosphate A)
- ATP5F1A (ATP synthase F1 subunit alpha)
- SLC25A13 (solute carrier family 25 member 13)
- COX11 (cytochrome c oxidase copper chaperone COX11)

Further genes annotated to more specific terms (27):
A0A5F7ZJD3 ATP5F1C F7GMK9 ATP5MC3 MIMS2 A0A1D5QMD2 ATP5MC2 DONSON LOC706691 ATP5MC1 A0A5F8AJS7 LOC699117 ATP5F1E A0A5F7ZTZ8 ATP5PF F6ZYK2 LOC707476 ATP5PD ATP5PB STOML2 ATP5ME ATP6 ATP5F1B ATP5F1D ATP5MG
ATP8 F7ALL9

Identifier: GO:0006754
Synonyms: ATP anabolism; ATP biosynthesis; ATP formation; ATP synthesis
Parent terms: is a nucleoside triphosphate biosynthetic process; is a purine ribonucleotide biosynthetic process; is a purine ribonucleoside triphosphate biosynthetic process; is a ATP metabolic process
Child terms with annotated genes: proton motive force-driven ATP synthesis (28)
